biliary tract disease
Rattus norvegicus, Rat Genome Database disease ontology annotations

A hepatobiliary disease that is located in the biliary tract.

Identifier: DOID:9741
Synonyms: BILIARY TRACT ABNORMALITY; biliary tract diseases
Parent terms: is a hepatobiliary disease
Child terms with annotated genes: biliary tract benign neoplasm (2353); gallbladder disease (101); cholelithiasis (24); bile duct disease (2664); BILIARY, RENAL, NEUROLOGIC, AND SKELETAL SYNDROME (1)
Further genes annotated only to more specific terms: 2703
Evidence codes: ISO sequence orthology

Genes annotated directly (1):
- Fgf2 (fibroblast growth factor 2): ISO PMID:11478488
